Mumps virus strain Edinburgh 4: curated Gene Ontology annotations
Source: UniProt-GOA
Evidence codes: ISS sequence or structural similarity

host cell plasma membrane (cellular component, GO:0020002)
- SH (Small hydrophobic protein): located in, ISS

virion membrane (cellular component, GO:0055036)
- SH: located in, ISS
